# Myelomeningocele

Organism: Homo sapiens
Source: Harmonizome dataset DISEASES Text-mining Gene-Disease Association Evidence Scores 2025
Set type: disease
Association: gene-disease associations from automated text-mining of biomedical literature
Measurement: association by text-mining

A spina bifida characterized by protrusion of the spinal cord through an opening, covered by meningeal membranes. (Human Disease Ontology, DOID_0060326)

Genes (193):
VANGL1, CELSR1, VANGL2, PRICKLE1, PRICKLE2, FZD6, MTHFR, GRHL3, SHROOM3, SCRIB, PTK7, AFP, DVL2, DVL3, MTRR, DVL1, PRICKLE3, MNX1, FOLR2, SLC19A1, PRICKLE4, MTHFD1, ANKRD6, C2CD3, PAX3,
FOLR1, FAM171B, CYP26A1, FUZ, SHH, SLC25A32, GFAP, GLDC, C6orf118, ZIC2, PTPRU, ALDH1A2, SLC46A1, MTR, TULP3, CCDC88C, FZD3, CYP26B1, INTU, DACT1, NKX2-8, BHMT, LNX1, SEC24B, MPDZ,
LRP6, ERMARD, L1CAM, NES, FOLR3, CITED2, FZD9, CST3, BHMT2, FREM2, ITPK1, AMT, CELSR2, GLI3, AS3MT, ZC3H6, NGF, RAB23, CELSR3, CLDN24, AP1S2, MEOX2, CRABP1, PORCN, HOXB7,
SOX18, GCSH, MTHFD1L, FGF2, TBXT, CBS, SMARCC1, CECR2, CPLX3, TNRC6B, ACHE, BDNF, TMEM67, HES3, PHACTR4, WNT5A, DRAXIN, PAX6, CRABP2, RAD9B, DHFR2, MARCKSL1, POLR3H, EML1, GPR161,
SOX3, DHFR, LPP, UPK3A, NOAZFP, SHMT1, BMP4, PITX1, COPS9, SNED1, MAB21L1, PARD3, POC5, HSF2BP, GPC5, WNT3A, FKBP8, VPS53, PAPPA, RIPPLY2, CTNNB1, TBX4, RPGRIP1L, TIMM22, ITGB1,
MALL, THY1, EPHA7, SOX2, XXYLT1, NT5E, TMEM253, HOXD13, FLNA, GPC6, SLC1A6, SNAP25, CAND2, GRHL2, TNNI2, PTCH1, ENG, MYH14, RARG, ACE, DAAM1, COBL, CSNK1G2, CNTNAP1, ALB,
NOG, WDPCP, EFNA5, ARFGEF2, ASPN, CD2BP2, HOXC12, HOXC13, ADRB3, CCDC33, SARDH, ACAP1, ARID3B, ADAT3, DEFB107B, ACAP2, SNAP29, WDR81, CNP, MORN1, HGF, INVS, CRP, TBX6, HIRA,
RIBC2, CC2D2A, SEZ6, AIF1, TRIM71, SULT1C2, CD34, CRB2, DYNC2H1, CPLANE1, POU5F1, SMTN, RBFOX3, MESP2, GEMIN4, RPTN, ZNF790, CEP290
